microRNA set: GO0017144 drug metabolic process
Species: Homo sapiens
Database: miEAA, miRWalk GO mature

microRNAs (34):
- hsa-let-7b-5p
- hsa-let-7e-5p
- hsa-miR-1-3p
- hsa-miR-103a-3p
- hsa-miR-107
- hsa-miR-124-3p
- hsa-miR-125b-5p
- hsa-miR-128-3p
- hsa-miR-132-3p
- hsa-miR-133a-3p
- hsa-miR-148b-3p
- hsa-miR-16-5p
- hsa-miR-186-5p
- hsa-miR-193b-3p
- hsa-miR-21-5p
- hsa-miR-26b-5p
- hsa-miR-27b-3p
- hsa-miR-296-3p
- hsa-miR-301a-3p
- hsa-miR-3200-3p
- hsa-miR-320a-3p
- hsa-miR-326
- hsa-miR-331-3p
- hsa-miR-335-5p
- hsa-miR-34a-5p
- hsa-miR-375-3p
- hsa-miR-455-3p
- hsa-miR-484
- hsa-miR-488-3p
- hsa-miR-488-5p
- hsa-miR-505-5p
- hsa-miR-92a-3p
- hsa-miR-92b-3p
- hsa-miR-93-3p
